# positive regulation of calcium ion import across plasma membrane

Organism: Canis lupus familiaris
Source: Gene Ontology annotations
Aspect: biological process
Evidence codes: IEA electronic annotation

Any process that activates or increases the frequency, rate or extent of calcium ion import across plasma membrane.

Genes annotated directly (1):
- GRM6 (glutamate metabotropic receptor 6): involved in, IEA

Identifier: GO:1905665
Synonyms: up regulation of calcium ion import across plasma membrane; up-regulation of calcium ion import across plasma membrane; upregulation of calcium ion import across plasma membrane
Parent terms: is a positive regulation of calcium ion import; is a positive regulation of calcium ion transmembrane transport; is a regulation of calcium ion import across plasma membrane
Regulates: positively regulates calcium ion import across plasma membrane
